Gene list: PMC4348661-srep08748-s1.pdf-189-MAP3K7 MAP3K7
Species: Homo sapiens
Database: Enrichr library Rummagene kinases
Study: PMC4348661
Set type: gene sets mined from supplementary tables of open-access papers
Resource: https://rummagene.com/

Genes (18):
PGM3, IBTK, ATXN1, PHIP, BPHL, NUP153, RNGTT, CAP2, BMP6, SLC22A23, BACH2, NEDD9, ECI2, PRSS35, PXDC1, MDN1, FARS2, EDN1
